dolichyldiphosphatase activity
Mus musculus, Gene Ontology annotations

Catalysis of the reaction: a di-trans,poly-cis-dolichyl diphosphate + H2O = a di-trans,poly-cis-dolichyl phosphate + phosphate + H+.

Identifier: GO:0047874
Parent terms: is a polyprenyl diphosphate phosphatase activity
Aspect: molecular function
Evidence codes: IBA biological aspect of ancestor; IDA direct assay; IEA electronic annotation

Genes annotated directly (1):
- Dolpp1 (dolichyl pyrophosphate phosphatase 1): enables, IDA PMID:12198133; IEA; IBA
